Transcription factor: MEIS3 (Meis homeobox 3)
Species: Homo sapiens
Database: ChEA3 tissue library, brain
Content: genes co-expressed with the factor in samples of this tissue

Co-expressed genes (300):
CELF3, SHC2, TMEM132A, PTPRS, KIF21B, CELSR3, ATCAY, PALM, CAMSAP3, SGSM2, APC2, B4GALNT4, SREBF2, IGLON5, LMTK3, L1CAM, ADGRB2, ADAMTS10, CELF5, ARHGAP33, PRRC2A, SEPTIN3, MGAT5B, CACNA1H, GPRIN1,
CACNB1, EVL, STRN4, PLXNA1, GDI1, PLD3, RAI1, GNB1, TUBB3, NYAP1, NLGN2, GRIK5, PLPPR3, CHD3, MAST1, INA, FBXL19, GPSM1, VSTM2L, CNTFR, MAZ, SEMA6C, ADGRL1, PDZD4, GPR45,
BASP1, PPFIA3, CELSR2, C2CD4C, PLPPR2, CACNG7, MEGF8, UBA1, LRRC4B, EFNA2, BRSK1, CLIP2, MATCAP1, SCN3B, ABCA3, PODXL2, MMP17, SYNGAP1, RUSF1, TTYH3, NCAM1, ACAP3, ACTL6B, EVI5L, DCHS1,
DUSP8, TUBB2A, SHISA7, CRMP1, WNK2, PRR36, ADGRB1, MGRN1, LDB1, HDAC5, SCAF1, KIF3C, SYT5, TNPO2, PIP4K2B, MAPT, NSMF, CTIF, BAG6, CNIH2, SBF1, LENG8, SEPTIN5, AGRN, ELFN2,
SEZ6L2, CMIP, TLCD3B, TESK1, MAPK8IP1, C14orf132, BTBD2, CTXN1, FADS2, GRIN2D, PRRC2B, INTS1, MIB2, ZSWIM8, TAOK2, KIF1A, MAN2C1, DMPK, GNG2, LINGO1, LY6H, DPYSL3, MAP6, STX1A, MICAL1,
SPTBN2, SPEG, SMPD3, LLGL1, RIMBP2, RIMS4, OGFR, CDC42BPB, MAP3K10, HDAC10, GGT7, B3GAT1, SDC3, GNAS, EXOC7, PCBP4, NEURL4, ANKRD24, CDK5R1, DLGAP3, ZMIZ2, PITPNM1, ATXN7L3, LHFPL4, NUMA1,
NRXN2, TSPOAP1, NLRP1, TBKBP1, PNCK, MAGED4B, RUSC2, PSD, CACNG4, AP2B1, NECAB2, GPC2, BEGAIN, OR4A46P, SIN3B, SYT7, MAST2, DTX1, PPP6R1, GRK2, CEP170B, RAPGEFL1, DLG4, NSG2, GIT1,
TTBK1, MMP15, CACNB3, GPC1, MAPK11, RPS6KL1, USP5, FSCN1, JPH4, CADM4, SLC22A17, SPTAN1, PCSK1N, ZC3H7B, ZER1, RTN4RL1, PPP1R9B, SNX32, DBN1, TMEM63B, SLC4A3, DIRAS1, ATP13A2, DDX17, KCNF1,
SUGP2, ICAM5, SLC35E2B, UNC13A, EXTL1, SYT13, OLFM2, FAM219A, TRIO, DCTN1, ATN1, KIF5C, USP20, PRR12, SAMD14, APBA1, ARHGEF4, SV2A, IRF2BP1, SNRNP70, WASH5P, AKAP8L, PITPNM2, PACS1, ADD1,
FAM168A, NPTXR, ARHGAP35, RTP5, USP11, CACNA1B, TCAP, RBFOX2, TMEM259, DGKZ, KIF26A, EEF2, AL034550.1, SLC9A3, TSSK5P, RUNDC3A, ZNF358, MARCHF4, PTPN5, FKBP8, TMEM94, PNPLA6, RIMS3, KCNQ2, CDK5R2,
STMN4, GRIPAP1, ARFGAP1, SHISAL1, JPH3, SLC34A3, BCR, WDR82, GNAO1, MAPK8IP3, HECTD4, KIFC2, MVD, SEMA6B, PACS2, CARM1, RAB15, PRKCSH, LIMK1, PJA1, ABR, RAB11FIP3, MAGED4, NFASC, CIC,
DYNC1H1, CLSTN3, STMN3, APBA2, CACNG8, MAPRE3, CTNNA2, FASN, KLC1, MPRIP, CALM3, DTX3, GTF2IP4, CCDC136, CABP1, PDE2A, APLP1, CLIP3, STMN2, PIP5K1C, H1-0, TAMALIN, AGAP3, NUTM2D, DPYSL5
